# Human papillomavirus 146 major capsid protein (gene: L1)

Organism: Homo sapiens
Source: Enrichr library Virus-Host PPI P-HIPSTer 2020
Set type: human proteins that interact, or are predicted to interact, with a virus or viral protein
Resource: http://phipster.org/

Genes (9):
- AP1B1 (adaptor related protein complex 1 subunit beta 1)
- AP1G1 (adaptor related protein complex 1 subunit gamma 1)
- AP1G2 (adaptor related protein complex 1 subunit gamma 2)
- AP2A1 (adaptor related protein complex 2 subunit alpha 1)
- AP2A2 (adaptor related protein complex 2 subunit alpha 2)
- AP2B1 (adaptor related protein complex 2 subunit beta 1)
- GGA1 (golgi associated, gamma adaptin ear containing, ARF binding protein 1)
- GGA2 (golgi associated, gamma adaptin ear containing, ARF binding protein 2)
- GGA3 (golgi associated, gamma adaptin ear containing, ARF binding protein 3)
